# positive regulation of branching morphogenesis of a nerve (GO:1905492)

Organism: Mus musculus
Source: miEAA, GO Annotations indirect mature

microRNAs (11):
- mmu-miR-362-5p
- mmu-miR-669f-3p
- mmu-miR-22-3p
- mmu-miR-149-5p
- mmu-miR-324-3p
- mmu-miR-223-3p
- mmu-miR-7b-5p
- mmu-miR-181a-5p
- mmu-miR-132-3p
- mmu-miR-30e-5p
- mmu-miR-136-5p
